mal de Meleda
Homo sapiens, Alliance of Genome Resources disease annotations

A palmoplantar keratosis characterized by autosomal recessive inheritance of symmetric palmoplantar hyperkeratosis that progressively extends to the dorsal surfaces of hands and feet and ichthyotic changes elsewhere that has material basis in homozygous mutation in the SLURP1 gene on chromosome 8q24.

Identifier: DOID:0060862
Synonyms: ACROERYTHROKERATODERMA; hereditary palmoplantar keratoderma, Gamborg-Nielsen type; keratosis palmoplantaris transgrediens of Siemens; MDM; Meleda disease; palmoplantar keratoderma, Gamborg-Nielsen type
Parent terms: is a autosomal recessive disease; is a palmoplantar keratosis
Evidence codes: IAGP association of genotype and phenotype; IEA electronic annotation

Associated genes (1):
- SLURP1 (secreted LY6/PLAUR domain containing 1): implicated, IAGP | implicated via orthology, IEA based on Slurp1 (Mmu)
